# Decreased Spleen B Cell Follicle Number MP:0014263

Organism: Mus musculus
Source: Enrichr library MGI Mammalian Phenotype Level 4 2024
Set type: genes associated with a phenotype
Resource: http://www.informatics.jax.org/

Genes (11):
- Ltb (lymphotoxin B)
- Ppt2 (palmitoyl-protein thioesterase 2)
- Ighm (immunoglobulin heavy constant mu)
- Foxp3 (forkhead box P3)
- Abcc4 (ATP-binding cassette, sub-family C member 4)
- Tnf (tumor necrosis factor)
- Map3k14 (mitogen-activated protein kinase kinase kinase 14)
- Lta (lymphotoxin A)
- Tle4 (transducin-like enhancer of split 4)
- Alox15 (arachidonate 15-lipoxygenase)
- Picalm (phosphatidylinositol binding clathrin assembly protein)
